# Ulk4

Organism: Mus musculus
Source: miEAA, NPInter mature

microRNAs (3):
- mmu-miR-501-3p
- mmu-miR-302a-3p
- mmu-miR-204-5p
